# Osteogenesis imperfecta type IV (disorder)

Organism: Homo sapiens
Source: DisGeNET, all sources
Class: Disease or Syndrome; Congenital Abnormality

Score 0.3 or more (10):
COL1A1 COL1A2 WNT1 SERPINF1 PPIB SPARC CRTAP TMEM38B FKBP10 SP7

Score below 0.1, mostly text-mined (2):
LRP5 IFITM5

UMLS: C0268363
